Gene set: KEGG_MEDICUS_REFERENCE_NTN1_MAP1B_AXON_GUIDANCE_SIGNALING
Species: Homo sapiens
Database: MSigDB 2026.2.Hs, KEGG MEDICUS pathways
Description: Pathway Definition from KEGG: NTN1 -> GSK3B,CDK5 -> MAP1B == (TUBA+TUBB). NTN1-MAP1B axon guidance signaling. Pathway ID: N01832. Pathway type: Reference. Pathway class: nt06541 Cytoskeleton in neurons.
Exact source: N01832

Members (21):
- TUBB4A (tubulin beta 4A class IVa)
- TUBB8 (tubulin beta 8 class VIII)
- TUBA8 (tubulin alpha 8)
- TUBA1A (tubulin alpha 1a)
- TUBA3C (tubulin alpha 3c)
- TUBB3 (tubulin beta 3 class III)
- TUBA1B (tubulin alpha 1b)
- TUBA4A (tubulin alpha 4a)
- TUBA3E (tubulin alpha 3e)
- TUBB1 (tubulin beta 1 class VI)
- GSK3B (glycogen synthase kinase 3 beta)
- TUBA3D (tubulin alpha 3d)
- MAP1B (microtubule associated protein 1B)
- TUBB6 (tubulin beta 6 class V)
- TUBA1C (tubulin alpha 1c)
- TUBB (tubulin beta class I)
- TUBB2A (tubulin beta 2A class IIa)
- CDK5 (cyclin dependent kinase 5)
- NTN1 (netrin 1)
- TUBB4B (tubulin beta 4B class IVb)
- TUBB2B (tubulin beta 2B class IIb)
